Organism: Sus scrofa
Source: miEAA, miRBase Seed family mature

microRNAs (1):
ssc-miR-7134-5p

microRNA set: UGUCCGC
